TIAF1
Homo sapiens, miEAA, miRTarBase mature

microRNAs (72):
- hsa-miR-378j
- hsa-miR-6799-5p
- hsa-miR-548y
- hsa-miR-98-5p
- hsa-miR-377-5p
- hsa-miR-3174
- hsa-miR-5009-5p
- hsa-miR-548i
- hsa-let-7a-5p
- hsa-miR-4529-3p
- hsa-miR-548d-5p
- hsa-miR-548ad-5p
- hsa-miR-204-5p
- hsa-miR-548a-5p
- hsa-let-7d-5p
- hsa-miR-6516-5p
- hsa-miR-3150b-5p
- hsa-miR-4500
- hsa-miR-571
- hsa-miR-6831-5p
- hsa-miR-548ay-5p
- hsa-let-7f-5p
- hsa-miR-6499-3p
- hsa-miR-8058
- hsa-miR-3150a-5p
- hsa-miR-548b-5p
- hsa-miR-211-5p
- hsa-miR-129-5p
- hsa-miR-548ak
- hsa-let-7c-5p
- hsa-miR-5706
- hsa-miR-4458
- hsa-miR-5584-3p
- hsa-miR-548bb-5p
- hsa-miR-548c-5p
- hsa-miR-548n
- hsa-miR-548ae-5p
- hsa-miR-516b-5p
- hsa-miR-6832-3p
- hsa-let-7e-5p
- hsa-miR-1269b
- hsa-miR-548w
- hsa-miR-548h-5p
- hsa-miR-548aq-5p
- hsa-miR-6839-5p
- hsa-miR-1299
- hsa-miR-7850-5p
- hsa-miR-219a-1-3p
- hsa-miR-6086
- hsa-miR-455-3p
- hsa-miR-5694
- hsa-miR-548j-5p
- hsa-miR-1269a
- hsa-miR-4782-5p
- hsa-miR-4520-2-3p
- hsa-miR-6771-5p
- hsa-let-7b-5p
- hsa-miR-3927-3p
- hsa-miR-548au-5p
- hsa-miR-548ap-5p
- hsa-miR-6746-5p
- hsa-miR-548o-5p
- hsa-miR-335-5p
- hsa-miR-559
- hsa-miR-548am-5p
- hsa-miR-623
- hsa-miR-548as-5p
- hsa-let-7g-5p
- hsa-miR-4451
- hsa-miR-548ar-5p
- hsa-let-7i-5p
- hsa-miR-548ab
